Phenotype: Optic disc pallor
Species: Homo sapiens
Database: Human Phenotype Ontology gene annotations
Description: A pale yellow discoloration of the optic disc (the area of the optic nerve head in the retina). The optic disc normally has a pinkish hue with a central yellowish depression.
Identifier: HP:0000543
Synonyms: Pale optic disc
Parent terms: is a Abnormal optic disc morphology
Child terms with annotated genes: Temporal optic disc pallor (10); Diffuse optic disc pallor (15)

Genes with this phenotype in their diseases (271):
- ABCA4 (ATP binding cassette subfamily A member 4): Cone rod dystrophy (ORPHA:1872, frequent); retinitis pigmentosa 19 (OMIM:601718); Retinitis pigmentosa (ORPHA:791, frequent); 1 more
- ACER3: alkaline ceramidase 3 deficiency (OMIM:617762, 2/2)
- ACO2: optic atrophy 9 (OMIM:616289, 2/2)
- ADAM9: Cone rod dystrophy (ORPHA:1872, frequent)
- AFG3L2: optic atrophy 12 (OMIM:618977, 8/8)
- AGBL5: Retinitis pigmentosa (ORPHA:791, frequent)
- AHI1: Retinitis pigmentosa (ORPHA:791, frequent)
- AHR (aryl hydrocarbon receptor): Retinitis pigmentosa (ORPHA:791, frequent)
- AIFM1: spondyloepimetaphyseal dysplasia, Bieganski type (OMIM:300232)
- AIPL1: Cone rod dystrophy (ORPHA:1872, frequent); Leber congenital amaurosis (ORPHA:65, occasional); Leber congenital amaurosis 4 (OMIM:604393)
- ALMS1: Alström syndrome (ORPHA:64, frequent); Leber congenital amaurosis (ORPHA:65, occasional); Severe early-childhood-onset retinal dystrophy (ORPHA:364055, frequent)
- AP3B2: developmental and epileptic encephalopathy, 48 (OMIM:617276, 4/11)
- AP4M1: hereditary spastic paraplegia 50 (OMIM:612936, 1/5)
- ARHGEF18: retinitis pigmentosa 78 (OMIM:617433, 2/3); Retinitis pigmentosa (ORPHA:791, frequent)
- ARHGEF2 (Rho/Rac guanine nucleotide exchange factor 2): neurodevelopmental disorder with midbrain and hindbrain malformations (OMIM:617523, 1/2)
- ARL13B (ARF like GTPase 13B): Joubert syndrome 8 (OMIM:612291, 1/1)
- ARL2BP: Retinitis pigmentosa (ORPHA:791, frequent); retinitis pigmentosa with or without situs inversus (OMIM:615434, 1/4)
- ARL3: Retinitis pigmentosa (ORPHA:791, frequent)
- ARL6: Retinitis pigmentosa (ORPHA:791, frequent)
- ATF6: Cone rod dystrophy (ORPHA:1872, frequent)
- ATXN1: spinocerebellar ataxia type 1 (OMIM:164400)
- BBS1: Retinitis pigmentosa (ORPHA:791, frequent)
- BBS2: retinitis pigmentosa 74 (OMIM:616562); Retinitis pigmentosa (ORPHA:791, frequent)
- BBS5: Bardet-Biedl syndrome 5 (OMIM:615983, 2/2)
- BEST1: retinitis pigmentosa 50 (OMIM:613194); Retinitis pigmentosa (ORPHA:791, frequent)
- BLOC1S3 (biogenesis of lysosomal organelles complex 1 subunit 3): Hermansky-Pudlak syndrome 8 (OMIM:614077)
- BORCS8: neurodegeneration, infantile-onset, with optic atrophy and brain abnormalities (OMIM:620987, 2/2)
- CA4: Retinitis pigmentosa (ORPHA:791, frequent)
- CABP4: Leber congenital amaurosis (ORPHA:65, occasional); Severe early-childhood-onset retinal dystrophy (ORPHA:364055, frequent)
- CACNA1F: X-linked cone-rod dystrophy 3 (OMIM:300476, occasional); Cone rod dystrophy (ORPHA:1872, frequent)
- CACNA2D4: Cone rod dystrophy (ORPHA:1872, frequent)
- CASK: X-linked intellectual disability, Najm type (ORPHA:163937, occasional); syndromic X-linked intellectual disability Najm type (OMIM:300749, 2/6)
- CC2D2A: Retinitis pigmentosa (ORPHA:791, frequent)
- CDHR1: Cone rod dystrophy (ORPHA:1872, frequent); Retinitis pigmentosa (ORPHA:791, frequent)
- CEP290: Leber congenital amaurosis (ORPHA:65, occasional)
- CERKL (CERK like autophagy regulator): Retinitis pigmentosa (ORPHA:791, frequent); retinitis pigmentosa 26 (OMIM:608380)
- CFAP20: Retinitis pigmentosa (ORPHA:791, frequent)
- CFAP410: Cone rod dystrophy (ORPHA:1872, frequent)
- CFAP418 (cilia and flagella associated protein 418): Cone rod dystrophy (ORPHA:1872, frequent); cone-rod dystrophy 16 (OMIM:614500, 3/6); Retinitis pigmentosa (ORPHA:791, frequent)
- CLCC1: retinitis pigmentosa 32 (OMIM:609913)
- CLCN7: autosomal recessive osteopetrosis 4 (OMIM:611490, 11/12)
- CLDN11: leukodystrophy, hypomyelinating, 22 (OMIM:619328, 1/3)
- CLN3: retinitis pigmentosa 101 (OMIM:621548, 8/8)
- CLN8: Northern epilepsy (ORPHA:1947, frequent)
- CLRN1: Retinitis pigmentosa (ORPHA:791, frequent)
- CNGA1: retinitis pigmentosa 49 (OMIM:613756, 7/7); Retinitis pigmentosa (ORPHA:791, frequent)
- CNGA3: Cone rod dystrophy (ORPHA:1872, frequent)
- CNGB1: Retinitis pigmentosa (ORPHA:791, frequent)
- CNNM4: Jalili syndrome (OMIM:217080, 2/6)
- COL18A1: Knobloch syndrome 1 (OMIM:267750, 2/4)
- COQ8B: Retinitis pigmentosa (ORPHA:791, frequent)
- COX7B: linear skin defects with multiple congenital anomalies 2 (OMIM:300887, 1/4)
- CRB1: Leber congenital amaurosis (ORPHA:65, occasional); Retinitis pigmentosa (ORPHA:791, frequent); retinitis pigmentosa 12 (OMIM:600105, 5/6)
- CRX: Cone rod dystrophy (ORPHA:1872, frequent); Leber congenital amaurosis (ORPHA:65, occasional); Retinitis pigmentosa (ORPHA:791, frequent)
- CYP27A1: cerebrotendinous xanthomatosis (OMIM:213700); Cerebrotendinous xanthomatosis (ORPHA:909, frequent)
- DARS1: hypomyelination with brain stem and spinal cord involvement and leg spasticity (OMIM:615281, 3/10)
- DHDDS: Retinitis pigmentosa (ORPHA:791, frequent); (OMIM:621567, 1/1)
- DHX38: Retinitis pigmentosa (ORPHA:791, frequent)
- DNM1L: encephalopathy, lethal, due to defective mitochondrial peroxisomal fission 1 (OMIM:614388, 1/1); optic atrophy 5 (OMIM:610708, 4/4)
- DRAM2: Cone rod dystrophy (ORPHA:1872, frequent)
- DYRK1A: Intellectual disability syndrome due to a DYRK1A point mutation (ORPHA:464311, occasional)
- ELOVL1: ichthyotic keratoderma, spasticity, hypomyelination, and dysmorphic facial features (OMIM:618527, 1/2)
- ERCC6: Cockayne syndrome type 3 (ORPHA:90324, very rare)
- ERCC8: Cockayne syndrome type 3 (ORPHA:90324, very rare)
- ESPN: Usher syndrome, type 1M (OMIM:618632, 4/5)
- EXOC8: neurodevelopmental disorder with microcephaly, seizures, and brain atrophy (OMIM:619076, 1/3)
- EYS: Retinitis pigmentosa (ORPHA:791, frequent); retinitis pigmentosa 25 (OMIM:602772)
- FAM161A: retinitis pigmentosa 28 (OMIM:606068); Retinitis pigmentosa (ORPHA:791, frequent)
- FANCI: Fanconi anemia complementation group I (OMIM:609053, 1/3)
- FDXR: multiple mitochondrial dysfunctions syndrome 9B (OMIM:620887, 20/20)
- FGF12: developmental and epileptic encephalopathy, 47 (OMIM:617166, 1/2)
- FLRT1: Spastic paraplegia-optic atrophy-neuropathy syndrome (ORPHA:320406, frequent)
- FOXRED1: Isolated complex I deficiency (ORPHA:2609, very frequent)
- FSCN2: Retinitis pigmentosa (ORPHA:791, frequent)
- FSD1L: Cone rod dystrophy (ORPHA:1872, frequent); Retinitis pigmentosa (ORPHA:791, frequent); Retinitis pigmentosa 109 (OMIM:621656, 4/6)
- GDF6: Leber congenital amaurosis (ORPHA:65, occasional)
- GFM2: Combined oxidative phosphorylation defect type 39 (ORPHA:565624, frequent)
- GNAT1 (G protein subunit alpha transducin 1): congenital stationary night blindness 1G (OMIM:616389, 1/1)
- GRID2: autosomal recessive spinocerebellar ataxia 18 (OMIM:616204, 1/3)
- GUCA1A: Cone rod dystrophy (ORPHA:1872, frequent)
- GUCA1B: Retinitis pigmentosa (ORPHA:791, frequent)
- GUCY2D: Cone rod dystrophy (ORPHA:1872, frequent); Leber congenital amaurosis (ORPHA:65, occasional)
- HARS1: Usher syndrome type 3B (OMIM:614504, 3/3)
- HGSNAT: Retinitis pigmentosa (ORPHA:791, frequent); retinitis pigmentosa 73 (OMIM:616544, 2/6)
- HK1: retinitis pigmentosa 79 (OMIM:617460)
- HKDC1: Retinitis pigmentosa (ORPHA:791, frequent)
- HLA-A (major histocompatibility complex, class I, A): Birdshot chorioretinopathy (ORPHA:179, frequent)
- HNRNPH1: neurodevelopmental disorder with craniofacial dysmorphism and skeletal defects (OMIM:620083, 1/7)
- HRAS: Costello syndrome (ORPHA:3071, frequent)
- IDH3A: Retinitis pigmentosa (ORPHA:791, frequent)
- IDH3B: retinitis pigmentosa 46 (OMIM:612572, 2/2); Retinitis pigmentosa (ORPHA:791, frequent)
- IDH3G: retinitis pigmentosa 99 (OMIM:301148, 4/4)
- IFT140: Leber congenital amaurosis (ORPHA:65, occasional); Retinitis pigmentosa (ORPHA:791, frequent)
- IFT172 (intraflagellar transport 172): retinitis pigmentosa 71 (OMIM:616394, 1/1); Retinitis pigmentosa (ORPHA:791, frequent)
- IFT43: Retinitis pigmentosa (ORPHA:791, frequent); retinitis pigmentosa 81 (OMIM:617871, 4/4)
- IFT88: Retinitis pigmentosa (ORPHA:791, frequent)
- IMPDH1: retinitis pigmentosa 10 (OMIM:180105, 1/1); Leber congenital amaurosis (ORPHA:65, occasional); Retinitis pigmentosa (ORPHA:791, frequent)
- IMPG1: Retinitis pigmentosa (ORPHA:791, frequent)
- IMPG2: Retinitis pigmentosa (ORPHA:791, frequent); retinitis pigmentosa 56 (OMIM:613581, 11/12)
- INPP5E: Joubert syndrome 1 (OMIM:213300, 1/7)
- IQCB1 (IQ motif containing B1): Leber congenital amaurosis (ORPHA:65, occasional)
- ITM2B (integral membrane protein 2B): retinal dystrophy with inner retinal dysfunction and ganglion cell anomalies (OMIM:616079, 9/9)
- JAM3: porencephaly-microcephaly-bilateral congenital cataract syndrome (OMIM:613730, 1/6)
- KCNC3: Spinocerebellar ataxia type 13 (ORPHA:98768, occasional)
- KCNJ13 (potassium inwardly rectifying channel subfamily J member 13): Leber congenital amaurosis (ORPHA:65, occasional); Leber congenital amaurosis 16 (OMIM:614186); Severe early-childhood-onset retinal dystrophy (ORPHA:364055, frequent)
- KIAA1549: Retinitis pigmentosa (ORPHA:791, frequent); retinitis pigmentosa 86 (OMIM:618613, 2/3)
- KIF5A: myoclonus, intractable, neonatal (OMIM:617235, 2/2)
- KIZ: Retinitis pigmentosa (ORPHA:791, frequent)
- KLC2: Spastic paraplegia-optic atrophy-neuropathy syndrome (ORPHA:320406, frequent); spastic paraplegia, optic atropy, and neuropathy (OMIM:609541)
- KLC4: early-childhood-onset neurodegeneration with retinitis pigmentosa, sensorineural hearing loss, and demyelinating peripheral neuropathy (OMIM:621129, 1/1)
- KLHL7: Retinitis pigmentosa (ORPHA:791, frequent)
- LCA5: Leber congenital amaurosis (ORPHA:65, occasional); Severe early-childhood-onset retinal dystrophy (ORPHA:364055, frequent)
- LRAT: Leber congenital amaurosis (ORPHA:65, occasional); Retinitis pigmentosa (ORPHA:791, frequent); Severe early-childhood-onset retinal dystrophy (ORPHA:364055, frequent); 1 more
- LYRM7 (LYR motif containing 7): mitochondrial complex III deficiency nuclear type 8 (OMIM:615838, 5/7)
- MAK: retinitis pigmentosa 62 (OMIM:614181, 2/8); Retinitis pigmentosa (ORPHA:791, frequent)
- MAN2B1: Alpha-mannosidosis, infantile form (ORPHA:309282, occasional); Alpha-mannosidosis, adult form (ORPHA:309288, very rare)
- MAPKAPK5: neurocardiofaciodigital syndrome (OMIM:619869, 1/3)
- MCAT (malonyl-CoA-acyl carrier protein transacylase): optic atrophy 15 (OMIM:620583, 2/2)
- MECR: dystonia, childhood-onset, with optic atrophy and basal ganglia abnormalities (OMIM:617282, 1/7)
- MERTK: retinitis pigmentosa 38 (OMIM:613862); Retinitis pigmentosa (ORPHA:791, frequent)
- MFF: MFF-related encephalopathy due to mitochondrial and peroxisomal fission defect (ORPHA:485421, frequent); encephalopathy due to defective mitochondrial and peroxisomal fission 2 (OMIM:617086, 3/4)
- MFN2: neuropathy, hereditary motor and sensory, type 6A (OMIM:601152); Charcot-Marie-Tooth disease, axonal, autosomal recessive, type 2a2b; (OMIM:617087)
- MFRP: isolated microphthalmia 5 (OMIM:611040, 4/4)
- MFSD8: Cone rod dystrophy (ORPHA:1872, frequent); macular dystrophy with central cone involvement (OMIM:616170, 1/6)
- MIEF1: optic atrophy 14 (OMIM:620550, 2/2)
- MKS1: Joubert syndrome 28 (OMIM:617121, 1/2)
- MSTO1: Mitochondrial myopathy-cerebellar ataxia-pigmentary retinopathy syndrome (ORPHA:502423, very rare)
- MT-ATP6: NARP syndrome (ORPHA:644, frequent)
- MT-ND1: Isolated complex I deficiency (ORPHA:2609, very frequent)
- MT-ND2: Isolated complex I deficiency (ORPHA:2609, very frequent)
- MT-ND3: Isolated complex I deficiency (ORPHA:2609, very frequent)
- MTFMT: combined oxidative phosphorylation defect type 15 (OMIM:614947, 1/3)
- MVK: hyperimmunoglobulinemia D with periodic fever (OMIM:260920); mevalonic aciduria (OMIM:610377, 1/3)
- NDUFA1: Isolated complex I deficiency (ORPHA:2609, very frequent)
- NDUFA11: Isolated complex I deficiency (ORPHA:2609, very frequent)
- NDUFA13: mitochondrial complex I deficiency, nuclear type 28 (OMIM:618249, 2/2)
- NDUFA6: Isolated complex I deficiency (ORPHA:2609, very frequent)
- NDUFA9: Isolated complex I deficiency (ORPHA:2609, very frequent)
- NDUFAF1: Isolated complex I deficiency (ORPHA:2609, very frequent)
- NDUFAF2: Isolated complex I deficiency (ORPHA:2609, very frequent)
- NDUFAF3: Isolated complex I deficiency (ORPHA:2609, very frequent); mitochondrial complex I deficiency, nuclear type 18 (OMIM:618240, 1/1)
- NDUFAF4: Isolated complex I deficiency (ORPHA:2609, very frequent)
- NDUFAF5: Isolated complex I deficiency (ORPHA:2609, very frequent)
- NDUFAF8: Isolated complex I deficiency (ORPHA:2609, very frequent); mitochondrial complex I deficiency, nuclear type 34 (OMIM:618776)
- NDUFB10: Isolated complex I deficiency (ORPHA:2609, very frequent)
- NDUFB11: Isolated complex I deficiency (ORPHA:2609, very frequent)
- NDUFB3: Isolated complex I deficiency (ORPHA:2609, very frequent)
- NDUFB9: Isolated complex I deficiency (ORPHA:2609, very frequent)
- NDUFC2: mitochondrial complex I deficiency, nuclear type 36 (OMIM:619170, 1/3)
- NDUFS1: Isolated complex I deficiency (ORPHA:2609, very frequent)
- NDUFS2: Isolated complex I deficiency (ORPHA:2609, very frequent); mitochondrial complex I deficiency, nuclear type 6 (OMIM:618228, 1/6)
- NDUFS3: Isolated complex I deficiency (ORPHA:2609, very frequent); mitochondrial complex I deficiency, nuclear type 8 (OMIM:618230, 1/1)
- NDUFS4: Isolated complex I deficiency (ORPHA:2609, very frequent); mitochondrial complex I deficiency, nuclear type 1 (OMIM:252010)
- NDUFS6: Isolated complex I deficiency (ORPHA:2609, very frequent)
- NDUFS7: Isolated complex I deficiency (ORPHA:2609, very frequent)
- NDUFS8: Isolated complex I deficiency (ORPHA:2609, very frequent)
- NDUFV1: Isolated complex I deficiency (ORPHA:2609, very frequent)
- NDUFV2: Isolated complex I deficiency (ORPHA:2609, very frequent)
- NEDD4L: periventricular nodular heterotopia 7 (OMIM:617201, 1/7)
- NEK2: Retinitis pigmentosa (ORPHA:791, frequent)
- NFIX: Malan overgrowth syndrome (ORPHA:420179, occasional)
- NGLY1: Alacrimia-choreoathetosis-liver dysfunction syndrome (ORPHA:404454, very rare)
- NMNAT1: Cone rod dystrophy (ORPHA:1872, frequent); Leber congenital amaurosis (ORPHA:65, occasional); Leber congenital amaurosis 9 (OMIM:608553, 12/21); 1 more
- NR2E3: Retinitis pigmentosa (ORPHA:791, frequent)
- NR2F1 (nuclear receptor subfamily 2 group F member 1): Bosch-Boonstra-Schaaf optic atrophy syndrome (OMIM:615722, 5/6)
- NRL: Retinitis pigmentosa (ORPHA:791, frequent)
- NUBPL: Isolated complex I deficiency (ORPHA:2609, very frequent)
- NUS1: congenital disorder of glycosylation, type Iaa (OMIM:617082, 1/1)
- OFD1: Retinitis pigmentosa (ORPHA:791, frequent)
- OPA1: mitochondrial DNA depletion syndrome 14 (OMIM:621481, 1/2)
- OPA3: optic atrophy 3 (OMIM:165300, 11/14)
- OPN1LW: Cone rod dystrophy (ORPHA:1872, frequent)
- OPN1MW: Cone rod dystrophy (ORPHA:1872, frequent)
- OSTM1: autosomal recessive osteopetrosis 5 (OMIM:259720, 2/3)
- OTX2: syndromic microphthalmia type 5 (OMIM:610125, 1/1); Leber congenital amaurosis (ORPHA:65, occasional); Severe early-childhood-onset retinal dystrophy (ORPHA:364055, frequent)
- PANK2: Classic pantothenate kinase-associated neurodegeneration (ORPHA:216866, frequent)
- PARS2: developmental and epileptic encephalopathy, 75 (OMIM:618437)
- PCARE: Retinitis pigmentosa (ORPHA:791, frequent)
- PCLO: pontocerebellar hypoplasia type 3 (OMIM:608027, 1/4)
- PCYT1A: Leber congenital amaurosis (ORPHA:65, occasional)
- PDE6A: Retinitis pigmentosa (ORPHA:791, frequent); retinitis pigmentosa 43 (OMIM:613810, 4/4)
- PDE6B: Retinitis pigmentosa (ORPHA:791, frequent)
- PDE6G: Retinitis pigmentosa (ORPHA:791, frequent); retinitis pigmentosa 57 (OMIM:613582)
- PDXK: neuropathy, hereditary motor and sensory, type VIc, with optic atrophy (OMIM:618511, 4/4)
- PEX1 (peroxisomal biogenesis factor 1): peroxisome biogenesis disorder 1A (Zellweger) (OMIM:214100)
- PIGA: multiple congenital anomalies-hypotonia-seizures syndrome 2 (OMIM:300868, 1/1)
- PIGB: developmental and epileptic encephalopathy, 80 (OMIM:618580)
- PISD (phosphatidylserine decarboxylase): Liberfarb syndrome (OMIM:618889)
- PITPNM3: Cone rod dystrophy (ORPHA:1872, frequent)
- PLK4: microcephaly and chorioretinopathy 2 (OMIM:616171, occasional)
- POC1B: Cone rod dystrophy (ORPHA:1872, frequent); cone-rod dystrophy 20 (OMIM:615973, 1/4)
- POMGNT1: Retinitis pigmentosa (ORPHA:791, frequent)
- PRCD: retinitis pigmentosa 36 (OMIM:610599); Retinitis pigmentosa (ORPHA:791, frequent)
- PROM1: retinitis pigmentosa 41 (OMIM:612095, 16/16); Cone rod dystrophy (ORPHA:1872, frequent); Retinitis pigmentosa (ORPHA:791, frequent)
- PRORP: combined oxidative phosphorylation deficiency 54 (OMIM:619737, 1/8)
- PRPF3: Retinitis pigmentosa (ORPHA:791, frequent)
- PRPF31 (pre-mRNA processing factor 31): retinitis pigmentosa 11 (OMIM:600138, 2/6); Retinitis pigmentosa (ORPHA:791, frequent)
- PRPF4: retinitis pigmentosa 70 (OMIM:615922, 4/5); Retinitis pigmentosa (ORPHA:791, frequent)
- PRPF6 (pre-mRNA processing factor 6): retinitis pigmentosa 60 (OMIM:613983, 1/2); Retinitis pigmentosa (ORPHA:791, frequent)
- PRPF8: Retinitis pigmentosa (ORPHA:791, frequent)
- PRPH2: Cone rod dystrophy (ORPHA:1872, frequent); Leber congenital amaurosis (ORPHA:65, occasional); Retinitis pigmentosa (ORPHA:791, frequent); 1 more
- PRPS1: X-linked intellectual disability-limb spasticity-retinal dystrophy-arginine vasopressin deficiency (ORPHA:423479, frequent)
- PTPMT1: neurodevelopmental disorder with ataxia and brain abnormalities (OMIM:621199, 1/1)
- RAB28 (RAB28, member RAS oncogene family): Cone rod dystrophy (ORPHA:1872, frequent)
- RAX2: Cone rod dystrophy (ORPHA:1872, frequent); retinitis pigmentosa 95 (OMIM:620102, 5/6)
- RBP3 (retinol binding protein 3): retinitis pigmentosa 66 (OMIM:615233, 1/2); Retinitis pigmentosa (ORPHA:791, frequent)
- RD3: Leber congenital amaurosis (ORPHA:65, occasional)
- RDH12: Leber congenital amaurosis (ORPHA:65, occasional); Retinitis pigmentosa (ORPHA:791, frequent); Leber congenital amaurosis 13 (OMIM:612712)
- REEP6: Retinitis pigmentosa (ORPHA:791, frequent)
- RGR: Retinitis pigmentosa (ORPHA:791, frequent)
- RHO: Retinitis pigmentosa (ORPHA:791, frequent)
- RIMS1: Cone rod dystrophy (ORPHA:1872, frequent)
- RIMS2: cone-rod synaptic disorder syndrome, congenital nonprogressive (OMIM:618970, 7/7)
- RLBP1: Retinitis pigmentosa (ORPHA:791, frequent)
- RNU4-2: Retinitis pigmentosa (ORPHA:791, frequent)
- RNU6-1: Retinitis pigmentosa (ORPHA:791, frequent)
- RNU6-2: Retinitis pigmentosa (ORPHA:791, frequent)
- RNU6-8: Retinitis pigmentosa (ORPHA:791, frequent)
- RNU6-9: Retinitis pigmentosa (ORPHA:791, frequent)
- ROM1: Retinitis pigmentosa (ORPHA:791, frequent)
- RP1: retinitis pigmentosa 1 (OMIM:180100, 1/1); Retinitis pigmentosa (ORPHA:791, frequent)
- RP1L1: Retinitis pigmentosa (ORPHA:791, frequent); retinitis pigmentosa 88 (OMIM:618826, 4/4)
- RP2: Retinitis pigmentosa (ORPHA:791, frequent)
- RP9: Retinitis pigmentosa (ORPHA:791, frequent)
- RPE65: Leber congenital amaurosis (ORPHA:65, occasional); Leber congenital amaurosis 2 (OMIM:204100, 9/13); Retinitis pigmentosa (ORPHA:791, frequent); 1 more
- RPGR: Cone rod dystrophy (ORPHA:1872, frequent); Retinitis pigmentosa (ORPHA:791, frequent)
- RPGRIP1: Cone rod dystrophy (ORPHA:1872, frequent); Leber congenital amaurosis (ORPHA:65, occasional); cone-rod dystrophy 13 (OMIM:608194, 4/13); 1 more
- RRM2B: Rod-Cone Dystrophy, Sensorineural Deafness, and Fanconi-Type Renal Dysfunction (OMIM:268315, 1/6)
- RTN4IP1: optic atrophy 10 with or without ataxia, impaired intellectual development, and seizures (OMIM:616732, 6/6)
- RTTN: Microcephalic cortical malformations-short stature due to RTTN deficiency (ORPHA:468631, occasional)
- SAG: Retinitis pigmentosa (ORPHA:791, frequent)
- SAXO6: Retinitis pigmentosa (ORPHA:791, frequent)
- SCAPER: intellectual developmental disorder and retinitis pigmentosa; IDDRP (OMIM:618195, 4/4); Retinitis pigmentosa (ORPHA:791, frequent)
- SDHD: Mitochondrial Complex II Deficiency Nuclear Type 3 (OMIM:619167, 1/1)
- SEMA4A: Cone rod dystrophy (ORPHA:1872, frequent); Retinitis pigmentosa (ORPHA:791, frequent)
- SLC7A14: Retinitis pigmentosa (ORPHA:791, frequent)
- SMG8: Alzahrani-Kuwahara syndrome (OMIM:619268, 1/9)
- SNRNP200: retinitis pigmentosa 33 (OMIM:610359); Retinitis pigmentosa (ORPHA:791, frequent)
- SPATA7 (spermatogenesis associated 7): Leber congenital amaurosis (ORPHA:65, occasional); Retinitis pigmentosa (ORPHA:791, frequent); Severe early-childhood-onset retinal dystrophy (ORPHA:364055, frequent)
- SPG7: Spastic paraplegia type 7 (ORPHA:99013, occasional)
- SPOUT1: neurodevelopmental disorder with poor growth, seizures, and brain abnormalities (OMIM:621154, 1/7)
- STX3: retinal dystrophy and microvillus inclusion disease (OMIM:619446, 5/10)
- TASP1: Suleiman-El-Hattab syndrome (OMIM:618950, 1/4)
- TBC1D32: retinitis pigmentosa 100 (OMIM:621280, 3/3)
- TIMMDC1: Isolated complex I deficiency (ORPHA:2609, very frequent)
- TLCD3B: Cone rod dystrophy (ORPHA:1872, frequent)
- TMEM106B: leukodystrophy, hypomyelinating, 16 (OMIM:617964, 1/4)
- TMEM126A: autosomal recessive optic atrophy, OPA7 type (OMIM:612989)
- TMEM126B: Isolated complex I deficiency (ORPHA:2609, very frequent)
- TMEM216: Retinitis pigmentosa (ORPHA:791, frequent)
- TMEM67: COACH syndrome 1 (OMIM:216360, 1/12)
- TOPORS: Retinitis pigmentosa (ORPHA:791, frequent)
- TOR1A: arthrogryposis multiplex congenita 5 (OMIM:618947, 1/1)
- TPI1: triosephosphate isomerase deficiency (OMIM:615512, occasional)
- TRNT1: retinitis pigmentosa and erythrocytic microcytosis (OMIM:616959, 2/3)
- TTC8: Retinitis pigmentosa (ORPHA:791, frequent)
- TTLL5 (tubulin tyrosine ligase like 5): Cone rod dystrophy (ORPHA:1872, frequent)
- TUB: Retinitis pigmentosa (ORPHA:791, frequent)
- TUBB4B: Leber congenital amaurosis (ORPHA:65, occasional)
- TUBGCP6: microcephaly and chorioretinopathy 1 (OMIM:251270)
- TULP1: Leber congenital amaurosis (ORPHA:65, occasional); retinitis pigmentosa 14 (OMIM:600132); Retinitis pigmentosa (ORPHA:791, frequent); 1 more
- UBAP1L: Cone rod dystrophy (ORPHA:1872, frequent); Zeitz-Han retinal dystrophy (OMIM:621558, 7/7)
- UBE3B: oculocerebrofacial syndrome, Kaufman type (OMIM:244450)
- UNC119: Cone rod dystrophy (ORPHA:1872, frequent)
- USH2A: Retinitis pigmentosa (ORPHA:791, frequent)
- USP45 (ubiquitin specific peptidase 45): Leber congenital amaurosis 19 (OMIM:618513, 2/2); Leber congenital amaurosis (ORPHA:65, occasional)
- VPS41: spinocerebellar ataxia, autosomal recessive 29 (OMIM:619389, 1/1)
- VSX1: craniofacial anomalies and anterior segment dysgenesis syndrome (OMIM:614195, 1/3)
- WFS1: Wolfram-like syndrome (OMIM:614296, 3/4)
- ZNF408: retinitis pigmentosa 72 (OMIM:616469, 3/3); Retinitis pigmentosa (ORPHA:791, frequent)
- ZNF513: retinitis pigmentosa 58 (OMIM:613617, 4/4); Retinitis pigmentosa (ORPHA:791, frequent)

Further genes annotated to more specific terms (11):
B3GALT6, C1QTNF5, COL4A1, CYP1B1, DPAGT1, EFEMP1, MAG, MMP19, MYOC, PPIB, SAMD7
